p60
Homo sapiens, Harmonizome dataset GeneRIF Biological Term Annotations

Set type: biological term
Association: gene-biological term associations from literature-supported statements describing functions of genes
Measurement: association by literature curation

Genes (7):
- ASF1A (anti-silencing function 1A histone chaperone)
- CDK1 (cyclin dependent kinase 1)
- CHAF1B (chromatin assembly factor 1 subunit B)
- KATNA1 (katanin catalytic subunit A1)
- NDEL1 (nudE neurodevelopment protein 1 like 1)
- PPP4C (protein phosphatase 4 catalytic subunit)
- VPS4A (vacuolar protein sorting 4 homolog A)
